# MP_ABNORMAL_UPPER_INCISOR_MORPHOLOGY

Organism: Mus musculus
Source: MSigDB 2026.2.Mm, Mammalian Phenotype Ontology

any structural anomaly of the upper set of long teeth that are the most anterior and prominent in the jaw

Members (19):
Amelx, Antxr1, Arl6, Ascl5, Cdon, Dlx5, Enam, Evc2, Foxn3, Grem2, Lmna, Lrp6, Mmp14, Nfic, Npr2, Ptch1, Tbx1, Tnn, Vax1

Exact source: MP:0030137
